# GO0006200 atp catabolic process

Organism: Mus musculus
Source: miEAA, miRWalk GO mature

microRNAs (28):
mmu-let-7b-5p, mmu-mir-100, mmu-miR-124-3p, mmu-miR-136-5p, mmu-miR-149-5p, mmu-miR-15a-5p, mmu-miR-17-5p, mmu-miR-181a-5p, mmu-miR-190a-5p, mmu-miR-19b-3p, mmu-miR-1a-3p, mmu-miR-205-5p, mmu-miR-223-3p, mmu-miR-24-3p, mmu-miR-26a-5p, mmu-miR-297a-5p, mmu-miR-301b-3p, mmu-miR-30a-5p, mmu-miR-30e-5p, mmu-miR-324-3p, mmu-miR-340-5p, mmu-miR-34b-5p, mmu-miR-425-5p, mmu-miR-541-5p, mmu-miR-665-3p,
mmu-miR-758-3p, mmu-miR-7b-5p, mmu-miR-9-5p
